Phenotype: long lived
Species: Drosophila melanogaster
Database: FlyBase phenotype annotations (phenotypic class, or the anatomical structure affected)
Description: Phenotype that is a longer adult life-span than wild-type.
Identifier: FBcv:0000386
Parent terms: is a phenotype
Aspect: phenotypic class

Genes whose perturbation gives this phenotype (190):
- 14-3-3epsilon: 14-3-3ε<j2B10> (dominant) PMID:18665908
- Acn: Acn<S641D.S731D.Tag:MYC> PMID:25332163; Acn<D527A.Tag:MYC> PMID:25332163
- Adk2: Adk2<EY07694> (dominant) PMID:23312286
- Adsl: Adsl<c02781> PMID:23312286
- Adss (Adenylosuccinate synthetase): Adss<5-HA-2022> PMID:23312286; Adss<F71> PMID:23312286
- Ak2: Ak2<EP2149> (dominant) PMID:23312286
- Akh: Akh<SK1> (nutrition conditional) PMID:26123697
- alph: alph<XS-88> PMID:19064708; alph<S-331> PMID:19064708
- alpha-Man-Ia: α-Man-Ia<EP982> (dominant) PMID:19302370; α-Man-Ia<EP1628> (dominant) PMID:19302370; α-Man-Ia<EP1307> PMID:19302370
- Aprt: Aprt<5> (dominant) PMID:23312286
- AstA: AstA<SK1> (recessive, nutrition conditional) PMID:26123697
- Atpalpha: Atpα<DTS1R1> (dominant) PMID:19455355; Atpα<CJ12> (dominant) PMID:19455355; Atpα<CJ6> (dominant) PMID:19455355
- azot: azot<DsRed(T4)> PMID:25601460; azot<KO.hid> PMID:25601460
- babo: babo<32> PMID:39634109
- BG00004: BG00004<BG00004> (male limited) PMID:20686706
- BG00008: BG00008<BG00008> (male limited) PMID:20686706
- BG00010: BG00010<BG00010> (male limited) PMID:20686706
- BG00028: BG00028<BG00028> (male limited) PMID:20686706
- BG00037: BG00037<BG00037> (female limited) PMID:20686706
- BG00080: BG00080<BG00080> (female limited) PMID:20686706
- BG00121: BG00121<BG00121> (male limited) PMID:20686706
- BG00218: BG00218<BG00218> (male) PMID:16783380; BG00218<BG00218> (female) PMID:16783380; BG00218<BG00218> PMID:20686706
- BG00297: BG00297<BG00297> (male limited) PMID:20686706
- BG00472: BG00472<BG00472> (male limited) PMID:20686706
- BG00528: BG00528<BG00528> (female limited) PMID:20686706
- BG00719: BG00719<BG00719> (male limited) PMID:20686706
- BG00757: BG00757<BG00757> (male limited) PMID:20686706
- BG00761: BG00761<BG00761> PMID:20686706
- BG00767: BG00767<BG00767> PMID:20686706
- BG00817: BG00817<BG00817> (male limited) PMID:20686706
- BG00890: BG00890<BG00890> (male limited) PMID:20686706
- BG00907: BG00907<BG00907> (male limited) PMID:20686706
- BG00915: BG00915<BG00915> (male limited) PMID:20686706
- BG01004: BG01004<BG01004> (male limited) PMID:20686706
- BG01085: BG01085<BG01085> (male limited) PMID:20686706
- BG01121: BG01121<BG01121> (male limited) PMID:20686706
- BG01403: BG01403<BG01403> PMID:20686706
- BG01540: BG01540<BG01540> (female limited) PMID:20686706
- BG01677: BG01677<BG01677> PMID:20686706
- BG01700: BG01700<BG01700> PMID:20686706
- BG01701: BG01701<BG01701> (male limited) PMID:20686706
- BG01878: BG01878<BG01878> (female limited) PMID:20686706
- BG01918: BG01918<BG01918> (male limited) PMID:20686706
- BG01950: BG01950<BG01950> (female limited) PMID:20686706
- BG01976: BG01976<BG01976> (female limited) PMID:20686706
- BG02049: BG02049<BG02049> (female limited) PMID:20686706
- BG02257: BG02257<BG02257> (female) PMID:16783380; BG02257<BG02257> PMID:20686706; BG02257<BG02257> (male) PMID:16783380
- BG02395: BG02395<BG02395> (male limited) PMID:20686706
- bmm: bmm<1> (recessive) PMID:16054079
- br (broad): br<hardy> (male)
- BubR1: BubR1<D1326A> PMID:32579921; BubR1<K1204A> PMID:32579921
- bwa: bwa<e02081> PMID:20112046
- Ca-alpha1D: Ca-α1D<X7> (male limited) PMID:29720608
- cert (ceramide transfer protein): cert<S149L> PMID:36976648; cert<WT.cGa> PMID:36976648
- CG12279: Tst1<1> PMID:40563325
- CG7857: Otud6<C183A> PMID:39127721
- CG9171: CG9171<BG02019> (female limited) PMID:20686706
- Charon: Charon<EY18569> (dominant, conditional) PMID:27631699
- chico: chico<1> (female, recessive) PMID:11292874; chico<1> (dominant) PMID:26119340; chico<1> (dominant) PMID:15565107; 5 more
- Cisd2: Cisd<G6528> PMID:32444642; Cisd<2-1> PMID:32444642
- Coq2: Coq2<152-2> (dominant) PMID:21703546
- crol: crol<BG00346> (male limited) PMID:20686706
- cry: cry<01> PMID:39268728
- csw: csw<lf> PMID:32457793; csw<6> PMID:32457793
- Dek: Dek<BG01702> (male limited) PMID:20686706
- dj-1beta: dj-1β<GE23381> PMID:20453260
- DJ817: DJ817<DJ817> PMID:15322271
- dnc (dunce): Pde4<dnc-1> PMID:17369827
- dnr1: dnr1<BG02039> (male limited) PMID:20686706
- dpp: dpp<s1> PMID:39634109
- E(z): E(z)<c239> (dominant) PMID:29809154
- EcR: EcR<F288Y> (dominant) PMID:12610309; EcR<V559fs> (dominant) PMID:12610309; EcR<C300Y> (dominant) PMID:12610309; 2 more
- Edem1: Edem1<EP1588> (dominant) PMID:19302370
- EDTP: EDTP<EP2390> (female, conditional) PMID:31029679; EDTP<DJ694> (conditional) PMID:31029679
- Egm: Egm<1> (dominant) PMID:16434470
- Eip75B: Eip75B<BG01345> PMID:20686706
- esc: esc<c289> (dominant) PMID:29809154
- esg: esg<BG01042> (male limited) PMID:20686706
- Ets21C: Ets21C<Δ10> PMID:31167145
- Exd2: Exd2<EY03872> PMID:29335528
- Fatp1: Fatp1<k10307> (dominant, female) PMID:22809097
- Fkbp14: Fkbp14<BG02644> (male limited) PMID:20686706
- foxo: foxo<BG01553> (male limited) PMID:20686706; foxo<Δ94> (nutrition conditional) PMID:21443682
- G9a (G9a): G9a<DD2> PMID:25880195
- Gba1a: Gba1a<KO> PMID:27852774
- Glo1: Glo1<KO> PMID:29551588
- GluClalpha: GluClα<unedited> PMID:39231215
- Glut1: Glut1<BG01710> (female limited) PMID:20686706
- Gr28b: Gr28b<c01884> PMID:19597539
- Gr63a: Gr63a<1> (female limited, recessive) PMID:20422037
- HDAC1: HDAC1<def24> PMID:15520384; HDAC1<04556> PMID:26399365; HDAC1<04556> (dominant, female) PMID:12459580; 2 more
- HDAC11: HDAC11<RNAi.UAS> (dominant) PMID:18762557
- hebe: hebe<PdL> PMID:19011900
- HP1b: HP1b<86> (female) PMID:30346969; HP1b<16> (female) PMID:30346969
- Hsp23: Hsp23<KO2> (heat sensitive) PMID:34562590; Hsp23<KO1> (heat sensitive) PMID:34562590
- Hsp67Bc: Hsp67Bc<0> PMID:35434490
- Hsp70Bb: Hsp70Bb<+t14> (conditional) PMID:11404055
- Hsp70Bc: Hsp70Bc<+t14> (conditional) PMID:11404055
- hyx: hyx<EY06898> (dominant) PMID:20339377
- Ide: Ide<KO> PMID:20493190
- Ilp1: Ilp1<unspecified> (male) PMID:27197757
- Ilp2: Ilp2<1> PMID:20195512
- Ilp5 (Insulin-like peptide 5): Ilp5<1> PMID:24240321
- inaE: inaE<EP1101> PMID:24889782
- Indy: Indy<265> (dominant) PMID:11118146; Indy<92> (dominant) PMID:11118146; Indy<159> (dominant) PMID:11118146; 4 more
- InR: InR<05545> (dominant) PMID:11292875; InR<E19> PMID:32457793
- JmA: JmA<2> PMID:2114381; JmA<2> PMID:2517284
- JmX: JmX<2> PMID:2517284; JmX<2> PMID:2114381; JmX<1> PMID:2114381; 1 more
- kay: kay<BG01550> (male limited) PMID:20686706
- Keap1: Keap1<EY1> (dominant, male limited) PMID:18194654; Keap1<EY5> (dominant, male limited) PMID:18194654
- l(1)G0289: l(1)G0289<BG01283> (male limited) PMID:20686706
- lncRNA:CR13130 (long non-coding RNA:CR13130): lncRNA:CR13130<BG01551> PMID:20686706
- Lnk: Lnk<Del29> (recessive) PMID:20333234; Lnk<d07478> (recessive) PMID:20333234; Lnk<d07478> PMID:20417156
- Lsd-1: Lsd1<38> (conditional) PMID:34588219
- magu: magu<PdL> PMID:19011900
- mei-S332: mei-S332<BG01030> (female limited) PMID:20686706
- mGluR: mGluR<112b> (female) PMID:39943697
- MICU1: MICU1<32> (dominant) PMID:40973741
- mir-210: mir-210<Δ> (male limited) PMID:30670478
- mir-34: mir-34<+tLa> PMID:22343898
- mir-375: mir-375<KO> (female, recessive) PMID:25535920
- mir-932: mir-932<KO> (male, recessive) PMID:25535920
- mir-955: mir-955<KO> (male, recessive) PMID:25535920
- mir-965: mir-965<KO1> (female, recessive) PMID:25535920; mir-965<KO1> (male, recessive) PMID:25535920
- mir-966: mir-966<KO> (female, recessive) PMID:25535920
- mld: mld<DTS3-1> (dominant, female limited, temperature conditional) PMID:12610309
- Mt2: Mt2<UAS.cTa> (temperature conditional) PMID:15533947
- mth: mth<1> (recessive) PMID:9794765
- mthl1: mthl1<MI13496> PMID:37459549
- Mtk (Metchnikowin): Mtk<R1> PMID:32631949
- mub: mub<BG00106> PMID:20686706; mub<BG00039> (female limited) PMID:20686706; mub<BG00043> PMID:20686706; 4 more
- Myc (Myc): Myc<4> (dominant) PMID:35091469; Myc<4> (dominant) PMID:24040302
- nAChRbeta1: nAChRβ1<R81T> (female) PMID:32510730
- ND-23: ND-23<G14097> (dominant, male limited) PMID:29496745; ND-23<60114> (dominant) PMID:29496745
- Nf1: Nf1<hs.PT> (heat sensitive) PMID:17369827
- nrv3: nrv3<BG01615> PMID:20686706
- Nup50: Nup50<KG09557> PMID:23468938
- Obp59a: Obp59a<1> (conditional) PMID:30230472; Obp59a<2> (conditional) PMID:30230472
- orb2: orb2<BG02373> (dominant) PMID:20339377
- Orco: Orco<2> (male) PMID:17272684; Orco<2> (female) PMID:17272684
- ovo (ovo): ovo<D1> (dominant) PMID:11292874
- p1130: p1130<EP1130> (dominant) PMID:19302370
- p120ctn: p120ctn<308> (chemical conditional) PMID:24349561
- Pcl: Pcl<c421> (dominant) PMID:29809154
- Pdcd4: Pdcd4<BG00495> PMID:20686706
- pdgy: pdgy<BG02662> PMID:22275878; pdgy<BG02662> (nutrition conditional) PMID:22275878
- Pgam5: Pgam5<1> PMID:21151955
- Pgi: Pgi<Tag:HA> (dominant) PMID:29809154
- piwi: piwi<c362> (dominant) PMID:29809154
- Polr3D: Polr3D<EY22749> (dominant) PMID:29186112
- promL (prominin-like): promL<Δ19> PMID:30590420; promL<Δ7> PMID:30590420
- Prp16: Prp16<BG02128> (female limited) PMID:20686706
- Psc: Psc<c364> (dominant) PMID:29809154
- psq: psq<BG01031> (male limited) PMID:20686706
- puc: puc<A251.1F3> (dominant) PMID:14602080; puc<E69> (dominant) PMID:25474322; puc<E69> (dominant) PMID:14602080; 1 more
- Rab27: Rab27<CRISPR.KO> PMID:32627932; Rab27<Gal4-KO> (semidominant) PMID:32627932
- Rab40 (Rab40): Rab40<indel> (female limited) PMID:34469730
- Rac2: Rac2<DG19808> (dominant, female limited) PMID:24488496
- Ras64B: Ras64B<17> PMID:32061885; Ras64B<3> PMID:32061885
- rdgA: rdgA<EY11543> PMID:24889782; rdgA<G17366> PMID:24889782; rdgA<KK113317> (RU486 conditional) PMID:27809764
- RhoGEF64C: RhoGEF64C<BG00336> PMID:20686706
- Rpi: Rpi<EP2456> PMID:22040003
- sax: sax<5> PMID:39634109
- Sce: Sce<c244> (male) PMID:31113955; Sce<c244> (female) PMID:31113955
- Scsalpha1: Scsα1<KO> (female) PMID:28017724
- SelR: SelR<w26> PMID:30388828
- sfl: sfl<03844> (dominant) PMID:31672849; sfl<9B4> (dominant) PMID:31672849
- Sik2: Sik2<Δ41> (calorie restriction conditional) PMID:21127058
- Sin3A (Sin3A): Sin3A<08269> (chemical conditional) PMID:23623990
- snoRNA:Psi28S-1153: snoRNA:Ψ28S-1153<+t1.7> PMID:32080190
- snRNA:U1:21D: snRNA:U1:21D<Δ> PMID:37917726
- snz: snz<C32> (recessive) PMID:18478054; snz<GG01409> (recessive) PMID:18478054; snz<5-SZ-4089> (recessive) PMID:18478054
- Sod1: Sod1<Act5C.PS> (heat sensitive) PMID:12072463; Sod1<n1> (chemical conditional) PMID:23879808
- Sod2: Sod2<Act5C.PS> PMID:12072463
- SpdS: SpdS<DJ709>; SpdS<EP3054>
- sturkopf: sturkopf<35.7> (conditional) PMID:30917324
- Su(z)12: Su(z)12<c253> (dominant) PMID:29809154
- Su(z)2: Su(z)2<c433> (female) PMID:31113955; Su(z)2<c433> (male) PMID:31113955; Su(z)2<c433> (dominant) PMID:29809154
- sun: sun<2> PMID:15133470; sun<EM67> (dominant) PMID:15133470
- teq: teq<f01792> PMID:26265729
- Tmem214: Tmem214<f07745> (conditional) PMID:20668515
- Tpi: Tpi<Tag:HA> (dominant) PMID:29809154; Tpi<T74R.G75E> (dominant) PMID:27031109; Tpi<T74R> (dominant) PMID:27031109; 1 more
- Tsp42Ef: Tsp42Ef<BG00864> (female limited) PMID:20686706
- Tspo: Tspo<EY00814> (male limited) PMID:24977274
- ttv (tout-velu): ttv<00681b> (dominant) PMID:31672849
- upd3 (unpaired 3): upd3<Δ9> PMID:23110761; upd3<Δ> (conditional) PMID:25092914
- v (vermilion): v<36f> PMID:33170836; v<2> PMID:19941150; v<48a> PMID:19941150
- VAChT: VAChT<Y49N> PMID:30204788
- w: w<118> PMID:19941150
- Zip89B (Zinc/iron regulated transporter-related protein 89B): Zip89B<Δ> (nutrition conditional) PMID:26545796
